Set: Ear, External
Species: Homo sapiens
Database: Enrichr library PhenGenI Association 2021
Set type: genes mapped to variants associated with a trait
Resource: https://www.ncbi.nlm.nih.gov/gap/phegeni

Genes (30):
- BANK1 (B cell scaffold protein with ankyrin repeats 1)
- BMS1P19 (BMS1 pseudogene 19)
- CCNYL2 (cyclin Y like 2 (pseudogene))
- CREB5 (cAMP responsive element binding protein 5)
- DCHS2 (dachsous cadherin-related 2)
- EDAR (ectodysplasin A receptor)
- EPHB1 (EPH receptor B1)
- FECH (ferrochelatase)
- HAO2 (hydroxyacid oxidase 2)
- HMGB1P4 (high mobility group box 1 pseudogene 4)
- HMGB3P23 (high mobility group box 3 pseudogene 23)
- HYCC2 (hyccin PI4KA lipid kinase complex subunit 2)
- LINC01124 (long independently transcribed non-coding RNA 1124)
- LINC01243 (long independently transcribed non-coding RNA 1243)
- LOC153910 (uncharacterized LOC153910)
- LRBA (LPS responsive beige-like anchor protein)
- MRPS22 (mitochondrial ribosomal protein S22)
- ONECUT2 (one cut homeobox 2)
- PISRT1 (PISRT1 lncRNA)
- PPP2R3A (protein phosphatase 2 regulatory subunit B''alpha)
- PPP3CA-DT (PPP3CA divergent transcript)
- PSMC1P12 (proteasome 26S subunit, ATPase 1 pseudogene 12)
- RNA5SP56 (RNA, 5S ribosomal pseudogene 56)
- RPL6P2 (ribosomal protein L6 pseudogene 2)
- RPS8P3 (ribosomal protein S8 pseudogene 3)
- RSL24D1P9 (ribosomal L24 domain containing 1 pseudogene 9)
- SOWAHC (sosondowah ankyrin repeat domain family member C)
- SULT1C2 (sulfotransferase family 1C member 2)
- SULT1C4 (sulfotransferase family 1C member 4)
- XPNPEP1 (X-prolyl aminopeptidase 1)
